Organism: Homo sapiens
Source: Harmonizome dataset GeneRIF Biological Term Annotations
Set type: biological term
Association: gene-biological term associations from literature-supported statements describing functions of genes
Measurement: association by literature curation

Genes (122):
- ABCG2 (ATP binding cassette subfamily G member 2 (JR blood group))
- ABO (ABO, alpha 1-3-N-acetylgalactosaminyltransferase and alpha 1-3-galactosyltransferase)
- ADCYAP1 (adenylate cyclase activating polypeptide 1)
- ALPI (alkaline phosphatase, intestinal)
- ANGPTL4 (angiopoietin like 4)
- APOA1 (apolipoprotein A1)
- APOB (apolipoprotein B)
- ATOH1 (atonal bHLH transcription factor 1)
- BDNF (brain derived neurotrophic factor)
- BMP7 (bone morphogenetic protein 7)
- CALB2 (calbindin 2)
- CARD8 (caspase recruitment domain family member 8)
- CASR (calcium sensing receptor)
- CCL20 (C-C motif chemokine ligand 20)
- CCR10 (C-C motif chemokine receptor 10)
- CCR9 (C-C motif chemokine receptor 9)
- CD14 (CD14 molecule)
- CD209 (CD209 molecule)
- CD274 (CD274 molecule)
- CD34 (CD34 molecule)
- CD40 (CD40 molecule)
- CLDN2 (claudin 2)
- CLDN5 (claudin 5)
- CRH (corticotropin releasing hormone)
- CRP (C-reactive protein)
- CXCL8 (C-X-C motif chemokine ligand 8)
- CXCR1 (C-X-C motif chemokine receptor 1)
- CYP3A4 (cytochrome P450 family 3 subfamily A member 4)
- EGF (epidermal growth factor)
- F2RL1 (F2R like trypsin receptor 1)
- FABP1 (fatty acid binding protein 1)
- FFAR2 (free fatty acid receptor 2)
- FGF2 (fibroblast growth factor 2)
- FUT2 (fucosyltransferase 2 (H blood group))
- GAL (galanin and GMAP prepropeptide)
- GATA4 (GATA binding protein 4)
- GCG (glucagon)
- GDF15 (growth differentiation factor 15)
- GHRL (ghrelin and obestatin prepropeptide)
- GLP2R (glucagon like peptide 2 receptor)
- GMNN (geminin DNA replication inhibitor)
- GPR15 (G protein-coupled receptor 15)
- GRP (gastrin releasing peptide)
- HLA-B (major histocompatibility complex, class I, B)
- HLA-DQA1 (major histocompatibility complex, class II, DQ alpha 1)
- HLA-DQB1 (major histocompatibility complex, class II, DQ beta 1)
- IDO1 (indoleamine 2,3-dioxygenase 1)
- IFIH1 (interferon induced with helicase C domain 1)
- IGF1 (insulin like growth factor 1)
- IGF2 (insulin like growth factor 2)
- IGFBP1 (insulin like growth factor binding protein 1)
- IGFBP2 (insulin like growth factor binding protein 2)
- IGFBP3 (insulin like growth factor binding protein 3)
- IL10 (interleukin 10)
- IL15 (interleukin 15)
- IL17A (interleukin 17A)
- IL21 (interleukin 21)
- IL22 (interleukin 22)
- IL23A (interleukin 23 subunit alpha)
- IL33 (interleukin 33)
- IL6 (interleukin 6)
- JUN (Jun proto-oncogene, AP-1 transcription factor subunit)
- KCNE1 (potassium voltage-gated channel subfamily E regulatory subunit 1)
- KCNN3 (potassium calcium-activated channel subfamily N member 3)
- KIT (KIT proto-oncogene, receptor tyrosine kinase)
- LALBA (lactalbumin alpha)
- LEP (leptin)
- MBD2 (methyl-CpG binding domain protein 2)
- MEFV (MEFV innate immunity regulator, pyrin)
- MICA (MHC class I polypeptide-related sequence A)
- MIF (macrophage migration inhibitory factor)
- MS4A8 (membrane spanning 4-domains A8)
- MTOR (mechanistic target of rapamycin kinase)
- MYO15A (myosin XVA)
- NAMPT (nicotinamide phosphoribosyltransferase)
- NAT2 (N-acetyltransferase 2)
- NKX2-2 (NK2 homeobox 2)
- NLRP3 (NLR family pyrin domain containing 3)
- NOD2 (nucleotide binding oligomerization domain containing 2)
- NOS2 (nitric oxide synthase 2)
- NR1H4 (nuclear receptor subfamily 1 group H member 4)
- OXT (oxytocin/neurophysin I prepropeptide)
- PDE6B (phosphodiesterase 6B)
- PDGFRA (platelet derived growth factor receptor alpha)
- PON1 (paraoxonase 1)
- PPARG (peroxisome proliferator activated receptor gamma)
- PTK2 (protein tyrosine kinase 2)
- PYY (peptide YY)
- PYY3 (peptide YY 3 (pseudogene))
- RELA (RELA proto-oncogene, NF-kB subunit)
- RET (ret proto-oncogene)
- RREB1 (ras responsive element binding protein 1)
- S100B (S100 calcium binding protein B)
- SGO1 (shugoshin 1)
- SHC3 (SHC adaptor protein 3)
- SHH (sonic hedgehog signaling molecule)
- SIGIRR (single Ig and TIR domain containing)
- SLC18A3 (solute carrier family 18 member A3)
- SLURP1 (secreted LY6/PLAUR domain containing 1)
- SMAD7 (SMAD family member 7)
- SNCA (synuclein alpha)
- SOX10 (SRY-box transcription factor 10)
- SOX2 (SRY-box transcription factor 2)
- SOX8 (SRY-box transcription factor 8)
- SOX9 (SRY-box transcription factor 9)
- SPINK1 (serine peptidase inhibitor Kazal type 1)
- STAT3 (signal transducer and activator of transcription 3)
- TCF7L2 (transcription factor 7 like 2)
- TGFB1 (transforming growth factor beta 1)
- TLR2 (toll like receptor 2)
- TLR3 (toll like receptor 3)
- TLR4 (toll like receptor 4)
- TLR9 (toll like receptor 9)
- TMSB4X (thymosin beta 4 X-linked)
- TNF (tumor necrosis factor)
- TNFRSF9 (TNF receptor superfamily member 9)
- TNFSF15 (TNF superfamily member 15)
- TP53 (tumor protein p53)
- TRPV4 (transient receptor potential cation channel subfamily V member 4)
- TWIST1 (twist family bHLH transcription factor 1)
- UCP2 (uncoupling protein 2)
- VIP (vasoactive intestinal peptide)

Set: gut
1: The alimentary canal or a portion thereof, especially the intestine or stomach. 2: The embryonic digestive tube, consisting of the foregut, the midgut, and the hindgut. (BRENDA Tissue and Enzyme Source Ontology, BTO_0000545)
